PRCP
Homo sapiens, miEAA, miRTarBase mature

microRNAs (13):
- hsa-miR-3120-5p
- hsa-miR-30c-5p
- hsa-miR-7110-3p
- hsa-miR-6895-3p
- hsa-miR-6873-3p
- hsa-miR-593-3p
- hsa-miR-6888-3p
- hsa-miR-4669
- hsa-miR-4474-5p
- hsa-miR-32-5p
- hsa-miR-6817-3p
- hsa-miR-3657
- hsa-miR-6818-3p
